# reelin-mediated signaling pathway

Organism: Homo sapiens
Source: Gene Ontology annotations
Aspect: biological process
Evidence codes: IDA direct assay; IEA electronic annotation; ISS sequence or structural similarity; NAS non-traceable author statement

The series of molecular signals initiated by the binding of reelin (a secreted glycoprotein) to a receptor on the surface of a target cell, and ending with the regulation of a downstream cellular process, e.g. transcription.

Genes annotated directly (9):
- CUL5 (cullin 5): acts upstream of negative effect, ISS
- DAB1 (DAB adaptor protein 1): involved in, ISS (part of layer formation in cerebral cortex); IEA
- FYN (FYN proto-oncogene, Src family tyrosine kinase): involved in, ISS; IEA
- LRP8 (LDL receptor related protein 8): involved in, ISS (part of layer formation in cerebral cortex); ISS; ISS (occurs in hippocampal neuron)
- PAFAH1B1 (platelet activating factor acetylhydrolase 1b regulatory subunit 1): involved in, ISS; IEA
- RELN (reelin): involved in, NAS PMID:21844191; ISS (occurs in hippocampal neuron); ISS; IEA; 1 more
- RNF7 (ring finger protein 7): acts upstream of negative effect, ISS
- STAT5A (signal transducer and activator of transcription 5A): acts upstream of or within, IDA PMID:29581031
- VLDLR (very low density lipoprotein receptor): involved in, ISS

Complexes and other annotated entities (1):
- Reelin complex: involved in, NAS PMID:21844191

Identifier: GO:0038026
Synonyms: reeler-mediated signaling pathway; reelin-mediated signal transduction pathway; reelin-mediated signalling pathway
Parent terms: is a cell surface receptor signaling pathway
